# amniocyte

Organism: Homo sapiens
Source: Harmonizome dataset TISSUES Text-mining Tissue Protein Expression Evidence Scores
Set type: tissue
Association: protein-tissue associations from automated text-mining of biomedical literature
Measurement: association by text-mining

A cell of fetal origin obtained in an amniotic fluid specimen. (BRENDA Tissue and Enzyme Source Ontology, BTO_0000066)

Genes (228):
RHD, RHCE, PTER, UFD1, HIRA, GALT, SGSH, GNPAT, FRA10AC1, KRTAP9-3, LRRN1, GBE1, SRY, ASPA, IDUA, VPS26C, CNTN4, CENPE, PPP2R3B, ZFY, ASMTL, TWF1, HEXA, CRBN, ACADVL,
PPP1R16B, ZFX, PMM2, HLCS, ETFDH, HEXB, EVA1A, CENPC, LRCH4, MED13L, COL4A5, D2HGDH, SNTG2, AGO2, SLC25A13, MRPL19, ALDH5A1, MOCS1, CENPS, FMR1, AFP, CECR2, TEAD2, MED15, ADAMTSL3,
STS, ARSA, ABCD1, APEX2, ST14, SC5D, PRAMEF20, OCRL, APPL1, RABIF, ARAP2, GCFC2, OTC, WLS, RPS4Y1, KANK1, ESCO2, ADA2, INPP5E, CPS1, NDUFV2, COL2A1, SRGAP2, DYNC1I2, ALDH3A2,
HBZ, EIF3M, SLC25A20, GLB1, KEL, SNRPN, FAH, MLLT6, SOX15, ASS1, GBA1, TBX1, PASK, TECTB, NPTX2, MYT1L, FYB1, AMELY, PCDH7, GALC, DNPEP, ASL, SRGAP3, SLC17A5, CELF4,
HSD17B4, WDR20, G6PC1, SERPINH1, BCOR, ABCD2, PTGDR2, GNB1L, MESP2, MMAA, STK39, ETV2, HMGCL, DMD, GUSB, FBN2, PC, ARSH, NEBL, CST6, STIL, UROS, CLN6, TBX5, DOCK8,
BACE1, ATL1, CRIPTO, COL1A1, KIF1A, AOX1, SEMA5A, QDPR, ST6GALNAC1, CLN5, CYB5A, COL11A2, AMELX, DSCR4, NSD2, LMNB2, HLA-A, TPPP, OCA2, RNASET2, ATP8B1, PLEC, NID2, XPA, ATP7A,
HPRT1, IFNA1, CTNND2, STIM2, COL11A2P1, FRMD6, APRT, SRD5A1, ACAT1, NDUFS2, F8, MMD, MALL, CENPB, SMN2, COL11A1, SPR, SLC37A4, SLPI, LHX1, ITPR1, FGF6, OXCT1, DTNA, NT5C1A,
MESP1, XDH, HAL, CPT2, SLC25A17, GAA, MMUT, YARS1, CTSA, ATP5PO, LST1, ESD, GAMT, PTOV1, NDUFS3, HDLBP, HRAS, MTHFR, GNS, ACTG2, MTR, NAGLU, TAB1, MVK, SOX2,
HLA-E, SULT2B1, NANOG, UCN3, TNFRSF25, HBG2, UCN2, NAIP, PSG9, DHCR7, CP, SERPINA6, MCM8, MCOLN1, FLNB, ASPH, AGA, IL16, AGL, LNPEP, NT5E, LARGE1, GCDH, SRRM1, LMAN1,
PEPD, COL4A3, IFNA21
